PDK3 (pyruvate dehydrogenase kinase 3)
Homo sapiens, KEA3, ARCHS4.coexp library

Content: genes co-expressed with the kinase across public RNA-seq samples

Co-expressed genes (300):
CD99, B2M, CCND3, LMBRD1, FBXL5, KCNA3, TMEM176B, HLA-E, EMC3, AQP10, VPS37A, CRYBA2, WHAMMP2, DDX11L9, TUBA4A, CYCSP23, PF4V1, MTRNR2L1, TMEM59, RHOH, MTHFS, YIPF6, NDUFAF3, GASK1A, MTRNR2L4,
CDS2, SVIP, ADIPOR1, OTULINL, PRUNE1, LIMS3, PRKAR1A, CTSA, PCSK2, PAM, PHTF2, LGALS12, RCAN3, YPEL5, TRBV7-5, MFAP3L, GAD2, SCGB1C2, PF4, LAT, HIGD1A, LSM12P1, RNF11, NAA20, RAB37,
IFIT2, AGBL5, TMED8, SCFD2, FEV, GCK, SARAF, MTRNR2L8, SH3BGRL, SYNGR4, SCGN, CMTM5, NOL4, ISCA1, H2AJ, PTCRA, MCU, TRIM40, IST1, BPIFB3, ANXA7, RABGAP1L, UBXN11, GC, FERMT3,
CMTM6, CLEC1B, TMOD1, SLA2, SELENOK, JUNB, TUBA8, LAMTOR1, ST18, SSR4, TUSC3, LIMS1, QPCT, YWHAQ, CYSTM1, MINDY1, GFI1B, PCSK1, ENPP5, NT5M, SNAP23, KIF2A, UBQLN2, HNRNPH2, TREML3P,
MTRNR2L12, CTBS, XK, SURF4, RIIAD1, FYB1, RGS6, TMEM200A, SPX, DDI2, PPBP, GCH1, NCBP2L, RPL23AP7, MTRNR2L6, DAPP1, HACD4, ERLN, LY6G6F, DPEP2, DOK2, HEPACAM2, NDUFA5, ACRBP, GCG,
MAP3K7CL, TMX4, ITM2B, DAZAP2, ZNF460, H2AC6, RGS10, GP1BA, MTRNR2L10, WIPF1, CXCR2P1, TMEM140, GP6, TM6SF1, TUBB1, TSPAN33, E2F6P4, MIR1199, GUCY1B1, TM4SF4, BEND2, CHGB, F10, HPSE, ABCC8,
ELAPOR1, MFSD2B, PTPN18, TSPAN2, MAX, CBLL1, CHCHD7, RAB4A, MTMR7, PTGS1, SCP2, PEMT, KCNA5, GCA, RIOK3, NEUROD1, ISL1, RFX6, SPINT2, MLH3, G6PC2, TTC39A, KL, SH3BGRL2, ITGB3,
MAPRE2, MCUB, MAML3, SCG3, SKAP2, CAPZA2, GOLM2, OST4, PDK4, RAB3B, VAPA, RPSAP51, GOLPH3, NENF, ARFGEF3, UBE2D3, MBOAT4, AKIRIN1, FXYD5, CPQ, RUFY1, TUNAR, OSTF1, DYNLT3, GPR119,
STXBP5L, SMIM5, GRAP2, MYO3A, ATP6AP2, PSMD10, RHBDD2, EPCAM, PTP4A2P2, PCDHB4, HEXIM2, H3C10, TTR, TMEM61, SELP, MAP1LC3B, GP9, ENKUR, CAVIN2, SLC7A8, ELOVL7, TREML1, SSH2, PLA2G12A, PIP4P2,
NCOA4, FAM167A, GPR148, MAMLD1, CD226, PCSK1N, FSTL4, CFC1, MCUR1, DCK, SELENOT, CPE, GSTA6P, MARCHF2, NSFP1, F13A1, RASSF5, SCGB1C1, FAM120B, TVP23B, KCNK16, GPR55, GRB14, DDX11L10, CDKN2D,
NAT8B, PTPRT, BLTP3B, ENPP2, PABPC1P4, ZNF93, CFAP161, DNAJC12, ST6GAL1, SNRPN, KIF28P, SCG2, PYURF, PPBPP2, NT5C3A, SESN1, UBE2Q2P8, HMGCLL1, TLR5, RAB11A, RRM2P3, MMD, ALOX12, ZNF706, PTPRN,
RNASEK, ERO1B, TRIM58, ZNF185, ABHD15, FBXO7, SLC30A8, SCG5, ITGA2B, RFK, DDX11L2, GGTA1P, TMEM91, TPD52, EIF1, METTL21EP, CNTN4, PAIP2, PCGF5, CABP5, CAPZB, OAZ1, SSTR2, SLFN14, RGS18
